microRNA set: ADAMTS13
Species: Homo sapiens
Database: miEAA, miRTarBase mature

microRNAs (9):
- hsa-miR-1538
- hsa-miR-181c-3p
- hsa-miR-296-5p
- hsa-miR-4745-3p
- hsa-miR-6511a-3p
- hsa-miR-6511b-3p
- hsa-miR-6724-5p
- hsa-miR-6749-3p
- hsa-miR-6773-5p
